Transcription factor: RBAK (RB associated KRAB zinc finger)
Species: Homo sapiens
Database: DoRothEA, low-confidence levels D and E
Confidence scale: A (highest, curated) to E (lowest, predicted from motifs or co-expression)

Confidence E, positive mode of regulation (288):
RALGAPB, RRN3, TMEM168, SMAD4, PSMD12, RSRC2, POC1B, RNMT, MAPK8, FNTA, PPP6R3, NR2C2, KRIT1, DNAJB14, ZNF383, USP15, ZNF461, ZNF225, THUMPD1, TMTC3, LINS1, ETAA1, FBXO28, ZBTB1, PTAR1,
SRSF11, ANKRD12, KRABD5, ZNF197, ZNF621, SF3B1, PRPF39, RAD17, CEP57, NSD3, PAXBP1, ZNF260, TASOR, TRIM33, C10orf88, ZNF354B, VPS36, HAUS3, MIOS, NAPG, CNOT2, FAM199X, PEX1, TMEM267, C3orf38,
SIKE1, SMC6, EDRF1, SMC5, PAN3, ZNF148, RFX7, ZNF264, MYSM1, TEX10, AP1G1, COG3, IREB2, ANKRD49, PYROXD1, PUS7L, ZKSCAN8, RMP64, FASTKD3, CSPP1, UBP1, CDK13, POGLUT1, ESCO1, ANKRD26,
ZNF182, ZNF566, CUL4B, USP16, LGALS8, PKN2, TOPBP1, ZNF292, ZSCAN12, ZNF121, UBXN7, ZNF317, ZBTB35, SUDS3, USP48, HAUS6, SMCHD1, TENT4A, ATR, ZNF354A, NAA16, ZNF326, CCAR1, ZCCHC8, LIN7C,
SNX13, ZBED5, RNF111, RELCH, SRSF10, IRAK4, WDR33, ZNF140, TRIT1, ANKHD1-EIF4EBP3, ZNF451, CUL5, MIER3, WDR36, SETD2, TYW5, ZNF770, GOLGB1, RBBP6, PCGF6, G2E3, AP5M1, ALG10B, TENT2, MED23,
KCTD3, ZFP30, MFN1, PPP4R3B, MON2, ATG12, TRAPPC8, PALB2, IBTK, ZNF180, ZNF195, PRPF40A, BRWD3, TCERG1, LCOR, MTX3, PPP4R3A, ANKRD17, GCFC2, ZNF24, RBM27, TRAPPC13, XPO4, RC3H1, UBA5,
ZNF800, PPHLN1, ZNF507, TRPM7, ZNF224, INO80D, ZNF92, ZNF567, ZNF75A, NPAT, ZNF799, USPL1, OBI1, GTPBP10, ZMYM6, SLC25A46, ODR4, USP45, CEP295, ZNF253, ZNF654, GORAB, C18orf21, ZC3H11A, METTL14,
ZNF175, PRPF38B, SETDB1, ZNF7, RC3H2, FNBP4, TIA1, THAP9, DCAF10, UBR2, ZNF12, RANBP6, TPP2, ZMYM4, SREK1IP1, SUZ12, ZNF37A, INTS2, CAAP1, TDG, RBM26, SS18, TADA1, ZNF440, TIAL1,
MAP3K7, WDR11, ZFYVE16, VCPIP1, ZNF26, DDX52, TMX3, NUP42, RPS6KB1, DIS3, ZBTB41, RIF1, SCYL2, TRIM13, ATG2B, ZNF655, USP24, BRWD1, ZNF432, CNOT6, ZCCHC9, HSPA14, ZNF562, ZNF614, NUDT21,
SLTM, TASOR2, PDCD7, PHF20L1, MED17, COIL, ZNF43, TNKS2, GOPC, TAF2, ICE1, AHCTF1, ANGEL2, ZUP1, U2SURP, LTN1, CHD9, ZNF791, AKAP10, ZNF510, PSMD5, WDR37, NOL8, AVL9, DCUN1D1,
ZNF721, NCBP3, UBXN4, VCPKMT, MOB1B, BDP1, FAF2, SCAF11, WASHC4, VPS54, ZBTB44, RNFT1, ELMOD2, KRR1, SOCS6, SEC23IP, PHF6, CCNC, SBNO1, ZNF254, THOC2, TGDS, ARK2N, ZNF550, DMTF1,
CEP20, BCLAF1, SMARCAD1, ZC3H8, NIPBL, ZNF430, THUMPD2, NUP54, YTHDC2, SREK1, PRP4K, CCNT2, MTPAP
